GO term: modification of dendritic spine
Species: Canis lupus familiaris
Database: Gene Ontology annotations
Description: Any process that modifies the structure of a dendritic spine.
Identifier: GO:0098886
Parent terms: is a modification of postsynaptic structure
Aspect: biological process
Evidence codes: IEA electronic annotation

Genes annotated directly (2):
- SYNPO (synaptopodin): involved in, IEA
- ARHGAP44 (Rho GTPase activating protein 44): involved in, IEA
